ERMP1
Homo sapiens, Enrichr library BioPlex 2017

Set type: proteins that physically interact with the named protein or belong to its complex
Resource: http://bioplex.hms.harvard.edu/

Genes (16):
- ALOX5 (arachidonate 5-lipoxygenase)
- ARLN (allregulin)
- ATP2B2 (ATPase plasma membrane Ca2+ transporting 2)
- CDH13 (cadherin 13)
- GABRE (gamma-aminobutyric acid type A receptor subunit epsilon)
- GPM6A (glycoprotein M6A)
- GPR21 (G protein-coupled receptor 21)
- GPR52 (G protein-coupled receptor 52)
- HTR3A (5-hydroxytryptamine receptor 3A)
- HTR3C (5-hydroxytryptamine receptor 3C)
- MPPE1 (metallophosphoesterase 1)
- SCNN1D (sodium channel epithelial 1 subunit delta)
- SLC39A5 (solute carrier family 39 member 5)
- TNFRSF10A (TNF receptor superfamily member 10a)
- UPK1A (uroplakin 1A)
- VIPR2 (vasoactive intestinal peptide receptor 2)
